synaptic membrane (GO:0097060)
Homo sapiens, miEAA, GO Annotations indirect mature

microRNAs (317):
hsa-miR-6765-5p, hsa-miR-5698, hsa-miR-6785-5p, hsa-miR-6799-5p, hsa-miR-6833-3p, hsa-miR-6873-3p, hsa-miR-451a, hsa-miR-3614-3p, hsa-miR-1976, hsa-miR-15b-5p, hsa-miR-32-5p, hsa-miR-1277-5p, hsa-miR-7703, hsa-miR-873-5p, hsa-let-7a-5p, hsa-miR-34a-5p, hsa-miR-613, hsa-miR-508-5p, hsa-miR-6797-5p, hsa-miR-5196-3p, hsa-miR-571, hsa-miR-3183, hsa-miR-130b-5p, hsa-miR-4691-5p, hsa-miR-657,
hsa-miR-483-3p, hsa-miR-3689b-3p, hsa-miR-10a-5p, hsa-miR-6832-5p, hsa-miR-548x-3p, hsa-miR-199b-5p, hsa-miR-6510-3p, hsa-miR-6849-3p, hsa-miR-2052, hsa-miR-4716-3p, hsa-miR-1185-5p, hsa-miR-567, hsa-miR-421, hsa-miR-192-3p, hsa-miR-485-5p, hsa-miR-605-3p, hsa-miR-381-3p, hsa-miR-125a-3p, hsa-miR-92b-3p, hsa-miR-8065, hsa-miR-148b-3p, hsa-miR-300, hsa-miR-29a-5p, hsa-miR-7515, hsa-miR-197-3p,
hsa-miR-16-5p, hsa-miR-3619-3p, hsa-miR-3661, hsa-miR-6807-5p, hsa-miR-616-5p, hsa-miR-126-3p, hsa-miR-449b-3p, hsa-miR-525-5p, hsa-miR-1276, hsa-miR-30c-1-3p, hsa-miR-3685, hsa-miR-5590-3p, hsa-miR-6794-5p, hsa-miR-1249-5p, hsa-let-7c-5p, hsa-miR-3123, hsa-let-7d-3p, hsa-miR-766-3p, hsa-miR-500a-5p, hsa-miR-206, hsa-miR-4252, hsa-miR-484, hsa-miR-5585-5p, hsa-miR-6867-5p, hsa-miR-19a-5p,
hsa-miR-103a-3p, hsa-miR-124-3p, hsa-miR-548ax, hsa-miR-4254, hsa-miR-4469, hsa-miR-6792-3p, hsa-let-7g-5p, hsa-miR-505-3p, hsa-miR-4723-3p, hsa-miR-3689c, hsa-miR-519e-5p, hsa-miR-548aj-3p, hsa-miR-548ae-3p, hsa-miR-4522, hsa-miR-623, hsa-miR-31-5p, hsa-miR-6749-3p, hsa-miR-548am-3p, hsa-miR-4458, hsa-miR-4433a-3p, hsa-miR-3180-5p, hsa-miR-340-5p, hsa-miR-3173-3p, hsa-miR-647, hsa-miR-548ao-5p,
hsa-miR-101-3p, hsa-miR-4257, hsa-miR-4482-5p, hsa-miR-7159-5p, hsa-miR-6887-3p, hsa-miR-6779-5p, hsa-miR-4266, hsa-miR-3941, hsa-miR-5582-3p, hsa-miR-6744-5p, hsa-miR-1305, hsa-miR-4500, hsa-miR-4690-3p, hsa-miR-6769b-3p, hsa-miR-520d-5p, hsa-miR-136-5p, hsa-miR-5195-3p, hsa-miR-4755-5p, hsa-miR-1179, hsa-miR-6512-3p, hsa-miR-337-3p, hsa-miR-4297, hsa-miR-3130-5p, hsa-miR-128-3p, hsa-miR-450a-1-3p,
hsa-miR-6751-3p, hsa-miR-27b-3p, hsa-miR-30b-3p, hsa-miR-520a-5p, hsa-miR-519d-5p, hsa-miR-6770-5p, hsa-miR-371a-5p, hsa-miR-3682-3p, hsa-miR-3913-5p, hsa-miR-6894-5p, hsa-miR-216b-5p, hsa-miR-98-5p, hsa-miR-2116-3p, hsa-miR-939-3p, hsa-miR-6780a-5p, hsa-miR-511-3p, hsa-miR-1273h-5p, hsa-miR-4762-3p, hsa-miR-6800-3p, hsa-miR-661, hsa-miR-6128, hsa-miR-142-5p, hsa-miR-6809-5p, hsa-miR-335-5p, hsa-miR-6788-5p,
hsa-miR-1304-3p, hsa-miR-3652, hsa-miR-4667-3p, hsa-miR-362-3p, hsa-miR-19b-1-5p, hsa-miR-136-3p, hsa-miR-548ah-3p, hsa-miR-655-3p, hsa-miR-449a, hsa-miR-4478, hsa-miR-145-5p, hsa-miR-5006-3p, hsa-let-7f-5p, hsa-miR-375-3p, hsa-miR-186-5p, hsa-miR-5189-3p, hsa-miR-8485, hsa-miR-7111-5p, hsa-miR-2355-5p, hsa-miR-3914, hsa-miR-3691-3p, hsa-miR-4728-5p, hsa-miR-3613-3p, hsa-miR-1304-5p, hsa-miR-122-5p,
hsa-miR-3925-5p, hsa-miR-329-3p, hsa-miR-515-5p, hsa-miR-155-5p, hsa-miR-548aq-3p, hsa-miR-19b-2-5p, hsa-miR-4715-5p, hsa-miR-5699-5p, hsa-miR-4733-5p, hsa-miR-4430, hsa-miR-6891-5p, hsa-miR-3154, hsa-miR-3122, hsa-miR-5582-5p, hsa-miR-9-3p, hsa-let-7f-1-3p, hsa-miR-3665, hsa-miR-199b-3p, hsa-miR-501-5p, hsa-miR-4793-3p, hsa-miR-4768-5p, hsa-miR-1295b-5p, hsa-miR-125b-5p, hsa-miR-4668-5p, hsa-miR-7160-5p,
hsa-miR-6502-3p, hsa-miR-4307, hsa-miR-3184-3p, hsa-miR-887-5p, hsa-miR-3664-5p, hsa-miR-98-3p, hsa-miR-4666a-3p, hsa-miR-7106-5p, hsa-miR-21-5p, hsa-miR-4505, hsa-miR-1287-5p, hsa-miR-192-5p, hsa-miR-6795-3p, hsa-let-7b-3p, hsa-miR-5589-3p, hsa-miR-3975, hsa-miR-218-5p, hsa-miR-190a-3p, hsa-miR-6513-5p, hsa-miR-631, hsa-miR-3529-3p, hsa-miR-6814-5p, hsa-miR-6515-3p, hsa-miR-3160-5p, hsa-miR-216a-5p,
hsa-miR-493-5p, hsa-miR-2681-5p, hsa-miR-3928-3p, hsa-miR-1225-3p, hsa-miR-1233-3p, hsa-miR-148a-5p, hsa-let-7b-5p, hsa-miR-215-5p, hsa-miR-199a-5p, hsa-miR-199a-3p, hsa-miR-4753-3p, hsa-miR-532-3p, hsa-miR-670-3p, hsa-miR-371b-5p, hsa-miR-6806-5p, hsa-miR-6888-3p, hsa-miR-378a-5p, hsa-miR-4695-5p, hsa-miR-149-3p, hsa-miR-4779, hsa-miR-603, hsa-miR-448, hsa-miR-26b-5p, hsa-miR-7162-3p, hsa-miR-144-5p,
hsa-miR-411-5p, hsa-miR-372-5p, hsa-miR-7110-3p, hsa-miR-6720-5p, hsa-miR-3178, hsa-miR-3689a-3p, hsa-miR-6883-5p, hsa-miR-1255b-5p, hsa-miR-384, hsa-miR-4303, hsa-miR-4775, hsa-miR-4708-3p, hsa-miR-5581-5p, hsa-miR-3065-5p, hsa-miR-6825-5p, hsa-let-7e-5p, hsa-miR-202-3p, hsa-miR-3188, hsa-miR-4723-5p, hsa-miR-495-5p, hsa-miR-548j-3p, hsa-miR-5787, hsa-miR-1228-3p, hsa-miR-3929, hsa-miR-2467-5p,
hsa-miR-6842-3p, hsa-miR-665, hsa-let-7a-3p, hsa-miR-3690, hsa-miR-23a-3p, hsa-miR-6840-3p, hsa-miR-182-5p, hsa-miR-6858-3p, hsa-miR-373-5p, hsa-miR-23b-3p, hsa-miR-4652-3p, hsa-miR-1470, hsa-miR-1265, hsa-let-7i-5p, hsa-miR-4769-3p, hsa-miR-223-5p, hsa-miR-202-5p, hsa-miR-30c-2-3p, hsa-miR-6870-5p, hsa-miR-3120-5p, hsa-miR-4710, hsa-miR-4486, hsa-miR-1912-3p, hsa-miR-92a-3p, hsa-miR-6817-3p,
hsa-miR-3915, hsa-miR-4267, hsa-miR-4766-5p, hsa-miR-1255a, hsa-miR-1-3p, hsa-miR-6884-5p, hsa-miR-1199-5p, hsa-miR-4457, hsa-miR-3924, hsa-miR-3679-5p, hsa-let-7d-5p, hsa-miR-5010-3p, hsa-miR-5011-5p, hsa-miR-5685, hsa-miR-524-5p, hsa-miR-583, hsa-miR-297
